# Phakomatosis cesioflammea

Organism: Homo sapiens
Source: Orphanet rare diseases and associated genes

Associated genes (2):
- GNA11 (G protein subunit alpha 11): disease-causing somatic mutation(s), PMID:26778290
- GNAQ (G protein subunit alpha q): disease-causing somatic mutation(s), PMID:26778290

Identifier: ORPHA:79483
Parent terms: is a Phakomatosis pigmentovascularis
